platelet alpha granule organization
Bos taurus, Gene Ontology annotations

A process that is carried out at the cellular level which results in the assembly, arrangement of constituent parts, or disassembly of a platelet alpha granule. A platelet alpha granule is a secretory organelle found in blood platelets.

Identifier: GO:0070889
Synonyms: platelet alpha granule organisation; platelet alpha-granule organization
Parent terms: is a secretory granule organization
Aspect: biological process
Evidence codes: IEA electronic annotation; ISS sequence or structural similarity

Genes annotated directly (1):
- VPS33B (VPS33B late endosome and lysosome associated): involved in, IEA; ISS
